Prostateventral
Rattus norvegicus, miEAA, Published expressed tissue mature

microRNAs (256):
rno-let-7a-1-3p, rno-let-7a-5p, rno-let-7b, rno-let-7b-3p, rno-let-7c-5p, rno-let-7d, rno-let-7d-3p, rno-let-7e, rno-let-7f-5p, rno-let-7i, rno-miR-1-3p, rno-miR-1-5p, rno-miR-100-5p, rno-miR-101a-3p, rno-miR-101b-3p, rno-miR-103-3p, rno-miR-106b-5p, rno-miR-107-3p, rno-miR-10a-3p, rno-miR-10a-5p, rno-miR-10b-5p, rno-miR-1188-3p, rno-miR-1224, rno-miR-1249, rno-miR-125a-3p,
rno-miR-125a-5p, rno-miR-125b-5p, rno-miR-126a-3p, rno-miR-126a-5p, rno-miR-127-3p, rno-miR-128-3p, rno-miR-129-1-3p, rno-miR-129-2-3p, rno-miR-130a-3p, rno-miR-133a-3p, rno-miR-133b-3p, rno-miR-135a-5p, rno-miR-135b-5p, rno-miR-136-3p, rno-miR-136-5p, rno-miR-139-3p, rno-miR-140-3p, rno-miR-140-5p, rno-miR-141-3p, rno-miR-142-3p, rno-miR-142-5p, rno-miR-143-3p, rno-miR-143-5p, rno-miR-144-5p, rno-miR-145-5p,
rno-miR-146a-5p, rno-miR-146b-5p, rno-miR-148b-3p, rno-miR-150-3p, rno-miR-150-5p, rno-miR-151-5p, rno-miR-152-3p, rno-miR-154-5p, rno-miR-15b-3p, rno-miR-15b-5p, rno-miR-16-5p, rno-miR-17-5p, rno-miR-181a-1-3p, rno-miR-181a-5p, rno-miR-181b-5p, rno-miR-181c-5p, rno-miR-181d-5p, rno-miR-182, rno-miR-183-5p, rno-miR-185-5p, rno-miR-186-5p, rno-miR-188-5p, rno-miR-18a-5p, rno-miR-190a-3p, rno-miR-190a-5p,
rno-miR-191a-3p, rno-miR-192-5p, rno-miR-193a-3p, rno-miR-1949, rno-miR-195-5p, rno-miR-196a-5p, rno-miR-196b-5p, rno-miR-196c-5p, rno-miR-199a-3p, rno-miR-199a-5p, rno-miR-19a-3p, rno-miR-19b-3p, rno-miR-200a-3p, rno-miR-200a-5p, rno-miR-200b-3p, rno-miR-200b-5p, rno-miR-200c-3p, rno-miR-201-5p, rno-miR-202-3p, rno-miR-202-5p, rno-miR-203a-3p, rno-miR-204-5p, rno-miR-205, rno-miR-20a-5p, rno-miR-20b-5p,
rno-miR-21-5p, rno-miR-210-3p, rno-miR-211-3p, rno-miR-211-5p, rno-miR-212-3p, rno-miR-214-3p, rno-miR-218a-5p, rno-miR-219a-5p, rno-miR-22-3p, rno-miR-22-5p, rno-miR-221-3p, rno-miR-221-5p, rno-miR-222-3p, rno-miR-223-3p, rno-miR-224-5p, rno-miR-23a-3p, rno-miR-23b-3p, rno-miR-24-2-5p, rno-miR-24-3p, rno-miR-25-3p, rno-miR-26a-5p, rno-miR-26b-5p, rno-miR-27a-3p, rno-miR-27b-3p, rno-miR-28-5p,
rno-miR-290, rno-miR-296-5p, rno-miR-298-5p, rno-miR-2985, rno-miR-29a-3p, rno-miR-29a-5p, rno-miR-29b-3p, rno-miR-29c-3p, rno-miR-29c-5p, rno-miR-300-5p, rno-miR-301a-3p, rno-miR-3085, rno-miR-30a-3p, rno-miR-30a-5p, rno-miR-30b-3p, rno-miR-30b-5p, rno-miR-30c-1-3p, rno-miR-30c-2-3p, rno-miR-30c-5p, rno-miR-30d-3p, rno-miR-30d-5p, rno-miR-30e-3p, rno-miR-30e-5p, rno-miR-320-3p, rno-miR-322-5p,
rno-miR-324-3p, rno-miR-324-5p, rno-miR-326-3p, rno-miR-328a-3p, rno-miR-328a-5p, rno-miR-329-3p, rno-miR-33-5p, rno-miR-331-3p, rno-miR-331-5p, rno-miR-337-3p, rno-miR-338-3p, rno-miR-340-3p, rno-miR-340-5p, rno-miR-342-3p, rno-miR-345-5p, rno-miR-347, rno-miR-34a-5p, rno-miR-34b-5p, rno-miR-34c-5p, rno-miR-352, rno-miR-3544, rno-miR-3547, rno-miR-3549, rno-miR-3558-3p, rno-miR-3559-5p,
rno-miR-3562, rno-miR-3573-3p, rno-miR-3580-3p, rno-miR-3584-5p, rno-miR-3588, rno-miR-3593-3p, rno-miR-361-3p, rno-miR-361-5p, rno-miR-362-3p, rno-miR-365-3p, rno-miR-369-3p, rno-miR-369-5p, rno-miR-375-3p, rno-miR-376b-5p, rno-miR-378a-3p, rno-miR-378a-5p, rno-miR-381-5p, rno-miR-384-5p, rno-miR-409a-3p, rno-miR-423-5p, rno-miR-425-5p, rno-miR-429, rno-miR-433-5p, rno-miR-434-3p, rno-miR-449a-5p,
rno-miR-450a-5p, rno-miR-451-5p, rno-miR-463-3p, rno-miR-466b-2-3p, rno-miR-466b-3p, rno-miR-466b-5p, rno-miR-471-3p, rno-miR-471-5p, rno-miR-483-3p, rno-miR-483-5p, rno-miR-484, rno-miR-494-3p, rno-miR-497-5p, rno-miR-499-5p, rno-miR-500-3p, rno-miR-505-3p, rno-miR-505-5p, rno-miR-532-5p, rno-miR-539-5p, rno-miR-542-3p, rno-miR-547-3p, rno-miR-582-3p, rno-miR-582-5p, rno-miR-598-3p, rno-miR-652-3p,
rno-miR-652-5p, rno-miR-664-3p, rno-miR-667-3p, rno-miR-672-5p, rno-miR-674-3p, rno-miR-702-3p, rno-miR-741-3p, rno-miR-742-3p, rno-miR-742-5p, rno-miR-743a-3p, rno-miR-743a-5p, rno-miR-743b-3p, rno-miR-743b-5p, rno-miR-7a-1-3p, rno-miR-7a-5p, rno-miR-7b, rno-miR-872-5p, rno-miR-880-3p, rno-miR-881-3p, rno-miR-883-3p, rno-miR-883-5p, rno-miR-92a-3p, rno-miR-92b-3p, rno-miR-93-5p, rno-miR-96-5p,
rno-miR-98-5p, rno-miR-99a-3p, rno-miR-99a-5p, rno-miR-99b-5p, rno-miR-9a-3p, rno-miR-9a-5p
